hsa-miR-638
Homo sapiens, Harmonizome dataset TargetScan Predicted Nonconserved microRNA Targets

microRNA 638. microRNAs (miRNAs) are short (20-24 nt) non-coding RNAs that are involved in post-transcriptional regulation of gene expression in multicellular organisms by affecting both the stability and translation of mRNAs. miRNAs are transcribed by RNA polymerase II as part of capped and polyadenylated primary transcripts (pri-miRNAs) that can be either protein-coding or non-coding. The primary transcript is cleaved by the Drosha ribonuclease III enzyme to produce an approximately 70-nt stem-loop precursor miRNA (pre-miRNA), which is further cleaved by the cytoplasmic Dicer ribonuclease to generate the mature miRNA and antisense miRNA star (miRNA*) products. The mature miRNA is incorporated into a RNA-induced silencing complex (RISC), which recognizes target mRNAs through imperfect base pairing with the miRNA and most commonly results in translational inhibition or destabilization of the target mRNA. The RefSeq represents the predicted microRNA stem-loop. [provided by RefSeq, Sep 2009] (NCBI Entrez Gene Database, 693223)

Link: http://www.targetscan.org/cgi-bin/targetscan/vert_70/targetscan.cgi?mirg=hsa-miR-638
Set type: microRNA
Association: target gene-microRNA associations predicted using nonconserved miRNA seed sequences
Measurement: association by computational motif search

Genes (188):
CELA3A, CCNG2, SPACA7, SUMF1, NKIRAS2, RERGL, SEL1L, RPA1, H4C15, SOX2, SLC46A3, H4C14, CELA3B, ADGRF5, TRAK1, UBE2Z, KCNB1, NKX2-5, WDR47, LTBP2, SNX21, SMG9, MYLIP, CZIB, BLOC1S3,
FBXO2, FEV, PLD6, TTLL11, ST3GAL1, ZNF26, HSP90B1, NUDT21, CPNE2, CTF1, SPECC1L, MFGE8, RNF182, USP47, TCERG1L, SUDS3, SRGAP1, HLF, FGF23, PSMD14, WBP1L, DACT3, POMGNT1, RDH8, NUP214,
ZNF266, HSD11B2, KIF20B, BIVM, PAX8, SPEG, CCL11, RNASEH2C, PRRG2, GNPDA1, MECP2, P2RY8, ITIH6, F11R, RALY, PLVAP, ZNF232, FARSB, ZNF765, CRTAP, GPRASP1, C6orf136, RNF175, KCNA5, NOG,
DHX37, ZFP1, INTS3, PPIE, UBE2L3, ITGB1BP1, AP3M2, INTS9, LARP4, TMEM182, TUBGCP5, DPY19L4, SCML4, C22orf23, FXYD7, ZBTB33, TMED2, MAP7D3, SOD2, MBOAT2, DDIT4L, MAP7D2, DBH, OR4A5, DDX52,
C5orf15, ANKFY1, CLDN10, RCN1, CCDC22, HMGCS2, FANK1, EPHX2, LOC100506422, SELENOT, DENND2C, CLXN, IKZF1, KCNJ6, DDX18, SUMO1, KLK15, IQCH, SCD5, BKGD, CD55, HCP5, KDM4C, SEC14L1, GPC4,
NEK5, ODF2L, DBT, GAP43, CPB1, ZNF407, AQP7, MYOM3, EVPL, GOLGA7, DCTN4, SCN8A, HEATR1, GPR82, THPO, CLLU1, ZNF148, POLQ, IL11, SLC39A4, SH2D2A, DIO2, RNASE2, TTC17, IL20RA,
SYNCRIP, MMAB, RASGEF1B, TRAF5, GBP6, ABAT, HEY2, BAALC, PADI4, UPP2, ECHDC1, CCDC30, CERCAM, AGER, GSTA4, HNMT, TROAP, SLC39A2, PNKD, CLDN18, LCE3C, HMGN5, RGCC, TGM2, LMBR1L,
GABRG2, GRAPL, PPEF1, HMGA1, ANKRD28, DNAJC11, STIM1, ZMYND11, MKRN1, DRC3, CRISPLD2, UBAC2, SLAMF6
